GO term: NADP+ metabolic process
Species: Arabidopsis thaliana
Database: Gene Ontology annotations
Description: The chemical reactions and pathways involving nicotinamide adenine dinucleotide phosphate (NADP+), a coenzyme that interconverts with its reduced form, NADPH, in many redox and biosynthetic reactions.
Identifier: GO:0006739
Synonyms: NADP (oxidized) metabolic process; NADP (oxidized) metabolism; NADP (reduced) metabolic process; NADP (reduced) metabolism; NADP metabolic process; NADP metabolism
Parent terms: is a purine nucleotide metabolic process; is a nicotinamide nucleotide metabolic process
Child terms with annotated genes: NADPH regeneration (26); NADP+ biosynthetic process (4); NADP+ catabolic process (2)
Aspect: biological process
Evidence codes: IBA biological aspect of ancestor; IMP mutant phenotype

Genes annotated directly (5):
- AT5G14590 (Isocitrate/isopropylmalate dehydrogenase family protein): involved in, IBA
- AT5G19150 (pfkB-like carbohydrate kinase family protein): acts upstream of or within, IMP PMID:24599492
- cICDH (cytosolic NADP+-dependent isocitrate dehydrogenase): acts upstream of or within, IMP PMID:20199623 | involved in, IBA
- ICDH (isocitrate dehydrogenase): involved in, IBA
- PPOX: acts upstream of or within, IMP PMID:24599492

Further genes annotated to more specific terms (32):
- AT1G04280 (P-loop containing nucleoside triphosphate hydrolases superfamily protein)
- AT1G12230 (Aldolase superfamily protein)
- AT1G47370 (Toll-Interleukin-Resistance (TIR) domain family protein)
- AT1G63290 (Aldolase-type TIM barrel family protein)
- AT1G64190 (6-phosphogluconate dehydrogenase family protein)
- AT2G45290 (Transketolase)
- AT3G01850 (Aldolase-type TIM barrel family protein)
- AT3G02360 (6-phosphogluconate dehydrogenase family protein)
- AT3G60750 (Transketolase)
- AT5G41670 (6-phosphogluconate dehydrogenase family protein)
- AT5G44520 (NagB/RpiA/CoA transferase-like superfamily protein)
- EMB2024 (NagB/RpiA/CoA transferase-like superfamily protein)
- EMB3119 (Ribose 5-phosphate isomerase, type A protein)
- G6PD1 (glucose-6-phosphate dehydrogenase 1)
- G6PD2 (glucose-6-phosphate dehydrogenase 2)
- G6PD3 (glucose-6-phosphate dehydrogenase 3)
- G6PD4 (glucose-6-phosphate dehydrogenase 4)
- G6PD5 (glucose-6-phosphate dehydrogenase 5)
- G6PD6 (glucose-6-phosphate dehydrogenase 6)
- NADK1 (NAD kinase 1)
- NADK2 (NAD kinase 2)
- NADK3 (NAD(H) kinase 3)
- NADP-ME2 (NADP-malic enzyme 2)
- NUDX19 (nudix hydrolase homolog 19)
- PGL1 (6-phosphogluconolactonase 1)
- PGL2 (6-phosphogluconolactonase 2)
- PGL4 (6-phosphogluconolactonase 4)
- PGL5 (6-phosphogluconolactonase 5)
- RPE (D-ribulose-5-phosphate-3-epimerase)
- RPI2 (ribose-5-phosphate isomerase 2)
- RSW10 (Ribose 5-phosphate isomerase, type A protein)
- TRA2 (Aldolase-type TIM barrel family protein)
